Organism: Mus musculus
Source: Alliance of Genome Resources curated wild-type expression
Aspect: anatomical structure

Genes expressed here (1):
- Pitx2 (paired-like homeodomain transcription factor 2): (TS21, knock-in reporter) PMID:17166778

Structure: deltoid pre-muscle mass
Identifier: EMAPA:17749
Parent terms: part of pectoral girdle and thoracic body wall musculature
